Organism: Homo sapiens
Source: ChEA3 tissue library, colon
Content: genes co-expressed with the factor in samples of this tissue

Co-expressed genes (300):
ORC2, SBF2, ZNF772, RBSN, ZNF780B, CYP20A1, ZNF605, POLK, ZNF776, USP33, BAZ2B, GPALPP1, ZNF587B, ZNF766, ZNF549, ZFP14, PPIP5K2, EVI5, ZC3H6, ZNF765, KCTD18, ZNF470, KIAA1958, RAB21, ZNF614,
MYO9A, RICTOR, ICA1L, ZNF619, IREB2, NDUFS1, ZNF252P, ERCC4, WDR7, LYRM7, ZNF283, BOD1L1, ZNF594, TAOK1, USF3, ZNF891, THUMPD1, PBRM1, LRIG2, KNOP1, PIK3C3, DHFR2, ZFP30, SCAF11, RSRC1,
VPS54, ZNF264, SLC16A12, TYW5, GPR155, ATP6V0A2, ZFYVE16, ASH1L, PRDM5, BMPR1A, PLEKHA5, CHD9, CLASP2, PHAX, RUFY2, DBT, KRABD5, FAM111B, MGA, ZNF462, ATF7IP, DNAJC18, DGKE, GK5, USP49,
NF1, TRPM7, ZNF383, RNF115, DOCK7, ZNF490, ARHGEF12, MTMR9, CPLANE1, RBL1, PUS7L, ZFAND4, ZNF419, ZNF611, OPRD1, ZNF850, TRPM3, OTUD7B, UBN2, CA6, ZBTB37, BRWD3, CHD7, PLEKHM3, FBXL20,
ZNF571, SHPRH, CLIP1, DDHD2, SECISBP2L, ZNF527, BDP1, MAPKAPK5, DGKH, ZNF506, FAM204A, ZNF639, DNAH7, AF111168.1, ICE2, ZCCHC4, SCG3, ARL10, HERC1, ZNF169, SFT2D2, ZNF8, TOGARAM1, NNT, SLC60A2,
CEP97, PDP2, TTBK2, BIRC6, SERAC1, DHX57, ZNF19, ABI2, ZNF101, ZNF623, CEP162, ADAMTSL3, DICER1, ZNF774, ZNF677, MPV17L, NHLRC2, ZNF551, PBOV1, MED28, GABPB2, PLEKHA1, ZNF788P, MAPDA, LCLAT1,
ZYG11B, LRCH3, CCDC171, ZSCAN29, ANGEL2, ZNF385C, PIAS2, ESRRG, ZNF814, INTS6, ZNF347, ZNF675, GUSBP5, RP11-586D19.1, NPHP3, DIRAS2, KIAA1328, NCBP3, ZNF514, MLANA, RPP14, EYS, IRGQ, RP11-307A17.2, NIPBL,
RPS6KA5, TRIP12, SCAPER, TMEM192, TMEM106B, MSH3, LRP6, PEAK1, DNAH9, SMAD2, RAD51D, USP24, MYEF2, FGGY, DNAL1, ZNF726, P2RX5-TAX1BP3, ZKSCAN1, ZNF225, WDR31, MAB21L3, IGFL4, ZNF583, METTL8, AGO3,
VCPIP1, MTPAP, ARIH1, PGBD4, ZNF66, UIMC1, SPG11, CTD-2179L22.1, ZNF616, RAB3GAP2, GPR82, DMXL1, KDM5A, YIPF4, SYNE2, STK3, CDKL5, BRWD1, ZNF26, FKTN, ZBTB8A, AQR, SRGAP1, SRGAP2C, C8orf34,
ZNF417, AC017081.1, AC017081.3, AACS, SMC6, TMEM68, S100PBP, HTN3, EXPH5, SLC16A10, CNOT2, PDE4DIP, SVOP, BLTP1, RP11-10O17.1, PDS5B, ZNF562, ZNF460, KCNB1, ZNF445, HDIP1, MOCS3, EXOSC6, DCLRE1C, GOLGA8R,
USP8, ZNF426, CDC40, ARFGEF1, ANKRD20A19P, FRRS1L, ZSCAN30, ZBTB8B, WDPCP, PGGT1B, SLC16A7, USP37, FAM227A, MED13, NUDCD2, ZNF548, AC063976.7, MAP3K13, ATCAY, PLA2R1, HELB, ZNF713, SIRT5, AFG1L, BPTF,
DMAC2L, RBM28, BCAS3, ZNF260, SCAI, CYSLTR1, QRSL1, SLITRK5, SCAND2P, XPNPEP3, ALG10B, DNAJC21, DFFA, FAM149B1, FAM228B, ZNF480, FRK, ZZZ3, CLCC1, ABRAXAS1, DNAJC13, CCSER1, TMEM212, ZNF644, CYB5R5

Transcription factor: ZSCAN12 (zinc finger and SCAN domain containing 12)
